# GO0001889 liver development

Organism: Rattus norvegicus
Source: miEAA, miRWalk GO mature

microRNAs (10):
- rno-miR-145-5p
- rno-miR-15a-5p
- rno-miR-16-5p
- rno-miR-23b-3p
- rno-miR-27a-3p
- rno-miR-27b-3p
- rno-miR-322-5p
- rno-miR-34a-5p
- rno-miR-98-5p
- rno-miR-9a-5p
